# congenital generalized lipodystrophy type 1

Organism: Homo sapiens
Source: GenCC gene-disease validity submissions

Genes (1):
- AGPAT2 (1-acylglycerol-3-phosphate O-acyltransferase 2): strong (autosomal recessive, Labcorp Genetics (formerly Invitae)) PMID:11967537 PMID:15181077; definitive (autosomal recessive, G2P) PMID:11967537; strong (autosomal recessive, PanelApp Australia) PMID:11967537 PMID:32876150; definitive (autosomal recessive, Natera); 1 more

Identifier: MONDO:0012071
